# PMC7195458-41467 2020 15912 MOESM8 ESM.xlsx-Per-gene Pancancer dNdS values-Supplementary Data 5A Pancancer dN dS Values For DNA Repair Genes

Organism: Homo sapiens
Source: Enrichr library Rummagene signatures
Set type: gene sets mined from supplementary tables of open-access papers
Resource: https://rummagene.com/

Labelled down (248):
ABRAXAS1 AEN ALKBH1 ALKBH2 ALKBH3 APEX1 APEX2 APLF APTX ASCC3 ATM ATR ATRIP ATRX BABAM2 BARD1 BCAS2 BLM BRCA1 BRCA2 BRCC3 BRIP1 CDC25A CDC25B CDC25C
CDC5L CDK7 CHAF1A CHEK2 CLK2 CUL3 CUL4A CUL5 DCLRE1A DCLRE1B DCLRE1C DDB1 DDB2 DMC1 DNA2 DNTT EID3 ELOA ELOC EME1 EME2 ENDOV ERCC1 ERCC2 ERCC3
ERCC4 ERCC5 ERCC6 ERCC8 EXO1 EXO5 FAN1 FANCA FANCB FANCC FANCD2 FANCE FANCF FANCG FANCI FANCL FANCM FEN1 GADD45G GTF2H3 GTF2H4 HELQ HERC2 HES1 HFM1
HLTF HMGB1 HMGB2 HUS1 IDH1 INO80 KAT5 LIG1 LIG3 LIG4 MAD2L2 MBD4 MDC1 MGMT MLH1 MLH3 MMS19 MNAT1 MORF4L1 MPG MPLKIP MRE11 MRPL40 MSH2 MSH3
MSH4 MSH5 MSH6 MUS81 MUTYH NABP2 NBN NEIL1 NEIL2 NEIL3 NSMCE1 NSMCE2 NSMCE4A NTHL1 OGG1 PALB2 PARG PARP1 PARP2 PARP3 PARP4 PARPBP PAXIP1 PER1 PLK3
PLRG1 PMS1 PMS2 PNKP POLA1 POLB POLD1 POLD2 POLD3 POLD4 POLE POLE2 POLE3 POLG POLH POLI POLK POLL POLM POLN POLQ POLR2A POLR2B POLR2C POLR2E
POLR2F POLR2G POLR2H POLR2J POLR2J2 POLR2J3 POLR2K POLR2L PPP4R1 PPP4R4 PRKDC PRPF19 PTEN RAD17 RAD18 RAD23A RAD23B RAD50 RAD51B RAD51C RAD51D RAD52 RAD54B RAD54L RAD9A
RAD9B RBBP8 RBX1 RDM1 RECQL RECQL4 RECQL5 REV1 REV3L RFC1 RFC2 RFC3 RFC4 RFC5 RIF1 RMI1 RMI2 RNF168 RNF4 RNF8 RNMT RPA1 RPA2 RPA3 RRM2B
RTEL1 SHPRH SLX4 SMARCA4 SMARCAD1 SMARCC1 SMC5 SMC6 SMUG1 SPO11 SPRTN SWI5 SWSAP1 TDG TDP1 TDP2 TELO2 TOP3A TOP3B TOPBP1 TP53 TP53BP1 TREX2 TTK TYMS
UBE2A UBE2N UBE2NL UBE2V2 UIMC1 UNG USP1 UVSSA WDR48 WRN XAB2 XPA XPC XRCC1 XRCC2 XRCC3 XRCC4 XRCC5 XRCC6 YWHAB YWHAE YWHAG ZSWIM7

Study: PMC7195458
